Phenotype: Hand muscle weakness
Species: Homo sapiens
Database: Human Phenotype Ontology gene annotations
Description: Reduced strength of the musculature of the hand.
Identifier: HP:0030237
Parent terms: is a Abnormality of the musculature of the hand
Child terms with annotated genes: Thenar muscle weakness (5); Weakness of long finger extensor muscles (9); Finger flexor weakness (2); Weak grip (2)

Genes with this phenotype in their diseases (31):
- ARHGAP19 (Rho GTPase activating protein 19): Charcot-Marie-Tooth disease type 2KK (OMIM:621466, 1/1)
- BICD2 (BICD cargo adaptor 2): BICD2-related autosomal dominant childhood-onset proximal spinal muscular atrophy (ORPHA:363454, very rare)
- BSCL2 (BSCL2 lipid droplet biogenesis associated, seipin): Autosomal dominant spastic paraplegia type 17 (ORPHA:100998, occasional)
- CAV3 (caveolin 3): distal myopathy Tateyama type (OMIM:614321, 1/1)
- COL13A1 (collagen type XIII alpha 1 chain): Synaptic congenital myasthenic syndrome (ORPHA:98915, very rare)
- COLQ (collagen like tail subunit of asymmetric acetylcholinesterase): Synaptic congenital myasthenic syndrome (ORPHA:98915, very rare)
- DCTN1 (dynactin subunit 1): neuronopathy, distal hereditary motor, type 7B (OMIM:607641)
- GDAP1 (ganglioside induced differentiation associated protein 1): Autosomal recessive Charcot-Marie-Tooth disease with hoarseness (ORPHA:101097, frequent); Charcot-Marie-Tooth disease type 4A (ORPHA:99948, frequent)
- GJB1 (gap junction protein beta 1): Charcot-Marie-Tooth disease X-linked dominant 1 (OMIM:302800, 2/8)
- GYG1 (glycogenin 1): polyglucosan body myopathy type 2 (OMIM:616199, 1/7)
- HARS1 (histidyl-tRNA synthetase 1): Autosomal dominant Charcot-Marie-Tooth disease type 2W (ORPHA:488333, occasional)
- HSPB3 (heat shock protein family B (small) member 3): neuronopathy, distal hereditary motor, type 2C (OMIM:613376, 2/2)
- HSPB8 (heat shock protein family B (small) member 8): myopathy, myofibrillar, 13, with rimmed vacuoles (OMIM:621078, 2/2)
- LAMB2 (laminin subunit beta 2): Synaptic congenital myasthenic syndrome (ORPHA:98915, very rare)
- LMNA (lamin A/C): Charcot-Marie-Tooth disease type 2B1 (ORPHA:98856, frequent)
- MARS1 (methionyl-tRNA synthetase 1): Charcot-Marie-Tooth disease axonal type 2U (OMIM:616280, 1/2)
- MATR3 (matrin 3): amyotrophic lateral sclerosis type 21 (OMIM:606070, 20/24)
- MFN2 (mitofusin 2): Autosomal dominant Charcot-Marie-Tooth disease type 2A2 (ORPHA:99947, frequent)
- MORC2 (MORC family CW-type zinc finger 2): Autosomal dominant Charcot-Marie-Tooth disease type 2Z (ORPHA:466768, occasional)
- NEFL (neurofilament light chain): Charcot-Marie-Tooth disease type 1F (ORPHA:101085, frequent)
- PDK3 (pyruvate dehydrogenase kinase 3): Charcot-Marie-Tooth disease X-linked dominant 6 (OMIM:300905, 5/5)
- PMP22 (peripheral myelin protein 22): hereditary neuropathy with liability to pressure palsies (OMIM:162500, 1/1); Charcot-Marie-Tooth disease type 1E (ORPHA:90658, frequent)
- PNPLA2 (patatin like domain 2, triacylglycerol lipase): Neutral lipid storage disease with myopathy (ORPHA:98908, occasional)
- POLG (DNA polymerase gamma, catalytic subunit): Autosomal recessive progressive external ophthalmoplegia (ORPHA:254886, occasional)
- REEP1 (receptor accessory protein 1): Autosomal dominant spastic paraplegia type 31 (ORPHA:101011, occasional)
- RRM1 (ribonucleotide reductase catalytic subunit M1): Autosomal recessive progressive external ophthalmoplegia (ORPHA:254886, occasional)
- SBF2 (SET binding factor 2): Charcot-Marie-Tooth disease type 4B2 (ORPHA:99956, occasional)
- SNUPN (snurportin 1): muscular dystrophy, limb-girdle, autosomal recessive 29 (OMIM:620793, 1/1)
- TK2 (thymidine kinase 2): Autosomal recessive progressive external ophthalmoplegia (ORPHA:254886, occasional)
- TOP3A (DNA topoisomerase III alpha): Autosomal recessive progressive external ophthalmoplegia (ORPHA:254886, occasional)
- YARS1 (tyrosyl-tRNA synthetase 1): Charcot-Marie-Tooth disease dominant intermediate C (OMIM:608323, 1/1)

Further genes annotated to more specific terms (14):
- CADM3 (cell adhesion molecule 3)
- DST (dystonin)
- DYSF (dysferlin)
- FLNC (filamin C)
- GARS1 (glycyl-tRNA synthetase 1)
- GNE (glucosamine (UDP-N-acetyl)-2-epimerase/N-acetylmannosamine kinase)
- HINT1 (histidine triad nucleotide binding protein 1)
- LDB3 (LIM domain binding 3)
- MYH7 (myosin heavy chain 7)
- NEB (nebulin)
- RTN2 (reticulon 2)
- SQSTM1 (sequestosome 1)
- TIA1 (TIA1 cytotoxic granule associated RNA binding protein)
- TTN (titin)
